# axon regeneration

Organism: Homo sapiens
Source: miEAA, miRPathDB GO Biological process mature

microRNAs (13):
hsa-miR-125a-5p, hsa-miR-128-3p, hsa-miR-135a-5p, hsa-miR-155-5p, hsa-miR-200c-3p, hsa-miR-205-5p, hsa-miR-206, hsa-miR-29a-3p, hsa-miR-29c-3p, hsa-miR-34a-3p, hsa-miR-429, hsa-miR-494-3p, hsa-miR-9-5p
